Comparison Proteom ETTh-462 and ETTh WT Significant proteins, downregulated in ETTh-462
Homo sapiens, Enrichr library Enrichr Users Contributed Lists 2020

Set type: gene lists contributed by users
Resource: https://maayanlab.cloud/Enrichr

Genes (89):
- MXRA7 (matrix remodeling associated 7)
- NKTR (natural killer cell triggering receptor)
- CCDC127 (coiled-coil domain containing 127)
- ALDH4A1 (aldehyde dehydrogenase 4 family member A1)
- ACBD5 (acyl-CoA binding domain containing 5)
- METTL17 (methyltransferase like 17)
- TMEM38B (transmembrane protein 38B)
- MAZ (MYC associated zinc finger protein)
- CHCHD7 (coiled-coil-helix-coiled-coil-helix domain containing 7)
- MCUR1 (mitochondrial calcium uniporter regulator 1)
- SLC7A2 (solute carrier family 7 member 2)
- SLC38A1 (solute carrier family 38 member 1)
- MCEE (methylmalonyl-CoA epimerase)
- SLC25A20 (solute carrier family 25 member 20)
- TCOF1 (treacle ribosome biogenesis factor 1)
- KIF20A (kinesin family member 20A)
- TRAM1 (translocation associated membrane protein 1)
- SPATS2L (spermatogenesis associated serine rich 2 like)
- PANX1 (pannexin 1)
- CDYL (chromodomain Y like)
- RAB13 (RAB13, member RAS oncogene family)
- RARS2 (arginyl-tRNA synthetase 2, mitochondrial)
- VAMP2 (vesicle associated membrane protein 2)
- CIZ1 (CDKN1A interacting zinc finger protein 1)
- VTI1A (vesicle transport through interaction with t-SNAREs 1A)
- RAB5B (RAB5B, member RAS oncogene family)
- PDPR (pyruvate dehydrogenase phosphatase regulatory subunit)
- LYRM4 (LYR motif containing 4)
- MGST3 (microsomal glutathione S-transferase 3)
- SAP30 (Sin3A associated protein 30)
- AUH (AU RNA binding methylglutaconyl-CoA hydratase)
- ZCCHC9 (zinc finger CCHC-type containing 9)
- RAB11FIP5 (RAB11 family interacting protein 5)
- NUMB (NUMB endocytic adaptor protein)
- SLC25A10 (solute carrier family 25 member 10)
- GGCX (gamma-glutamyl carboxylase)
- AGTRAP (angiotensin II receptor associated protein)
- CEP131 (centrosomal protein 131)
- ASAH1 (N-acylsphingosine amidohydrolase 1)
- SLC20A1 (solute carrier family 20 member 1)
- COX7A2L (cytochrome c oxidase subunit 7A2 like)
- DMD (dystrophin)
- PLGRKT (plasminogen receptor with a C-terminal lysine)
- SCARB1 (scavenger receptor class B member 1)
- FPGS (folylpolyglutamate synthase)
- LMBRD1 (LMBR1 domain containing 1)
- KAT6A (lysine acetyltransferase 6A)
- SLC39A7 (solute carrier family 39 member 7)
- SUV39H1 (SUV39H1 histone lysine methyltransferase)
- HM13 (histocompatibility minor 13)
- ATP6AP2 (ATPase H+ transporting accessory protein 2)
- TOR1A (torsin family 1 member A)
- MRPL32 (mitochondrial ribosomal protein L32)
- SLC6A15 (solute carrier family 6 member 15)
- CLPB (ClpB family mitochondrial disaggregase)
- SDC2 (syndecan 2)
- LRRC8A (leucine rich repeat containing 8 VRAC subunit A)
- GJA1 (gap junction protein alpha 1)
- KIAA1191 (KIAA1191)
- MRPS15 (mitochondrial ribosomal protein S15)
- ACSS1 (acyl-CoA synthetase short chain family member 1)
- OSGEPL1 (O-sialoglycoprotein endopeptidase like 1)
- JPH1 (junctophilin 1)
- POLG (DNA polymerase gamma, catalytic subunit)
- ZNF644 (zinc finger protein 644)
- CWC25 (CWC25 spliceosome associated protein)
- LDAH (lipid droplet associated hydrolase)
- EPHB4 (EPH receptor B4)
- OMA1 (OMA1 zinc metallopeptidase)
- SPECC1L (sperm antigen with calponin homology and coiled-coil domains 1 like)
- DAD1 (defender against cell death 1)
- HTATIP2 (HIV-1 Tat interactive protein 2)
- DHX40 (DEAH-box helicase 40)
- OXLD1 (oxidoreductase like domain containing 1)
- RNF5 (ring finger protein 5)
- CPSF4 (cleavage and polyadenylation specific factor 4)
- RHOT1 (ras homolog family member T1)
- COL4A2 (collagen type IV alpha 2 chain)
- ERMP1 (endoplasmic reticulum metallopeptidase 1)
- PIP5K1A (phosphatidylinositol-4-phosphate 5-kinase type 1 alpha)
- SNRNP27 (small nuclear ribonucleoprotein U4/U6.U5 subunit 27)
- DHX33 (DEAH-box helicase 33)
- MGA (MAX dimerization protein MGA)
- SHPRH (SNF2 histone linker PHD RING helicase)
- MTFR1 (mitochondrial fission regulator 1)
- TGS1 (trimethylguanosine synthase 1)
- CDKN2AIP (CDKN2A interacting protein)
- ZNF622 (zinc finger protein 622)
- MGAT2 (alpha-1,6-mannosyl-glycoprotein 2-beta-N-acetylglucosaminyltransferase)
